Organism: Mus musculus
Source: miEAA, GO Annotations indirect mature

microRNAs (22):
- mmu-miR-410-3p
- mmu-miR-329-3p
- mmu-miR-142a-5p
- mmu-miR-297b-3p
- mmu-miR-669m-3p
- mmu-miR-219a-5p
- mmu-miR-466d-3p
- mmu-miR-467g
- mmu-miR-3112-5p
- mmu-miR-466n-3p
- mmu-miR-340-5p
- mmu-miR-344d-3p
- mmu-miR-669a-3p
- mmu-miR-466e-3p
- mmu-miR-466i-3p
- mmu-miR-669a-3-3p
- mmu-miR-376b-3p
- mmu-miR-362-3p
- mmu-miR-344e-3p
- mmu-miR-26a-5p
- mmu-miR-669o-3p
- mmu-miR-466a-3p

microRNA set: endosome transport via multivesicular body sorting pathway (GO:0032509)
